S100A4 (Homo sapiens): relations recorded in curated interaction databases

S100A4 interacts with ACTA1 (HPRD) [PMID 14640694]; AFG2A (BioGRID) [PMID 33961781]; AGER (IntAct) [PMID 30083275]; ANXA2 (HPRD) [PMID 15788416]; AREG (IntAct) [PMID 19740107, 30083275]; ARL3 (BioGRID) [PMID 35831314]; ATF2 (BIND) [PMID 15546613]; BAG6 (IntAct/BioGRID/HPRD) [PMID 16169070]; BBX (IntAct/BioGRID) [PMID 26496610]; BCKDHA (BioGRID) [PMID 33961781]; BCKDHB (BioGRID) [PMID 33961781]; BEX2 (BioGRID) [PMID 33961781]; BMI1 (IntAct) [PMID 34316702]; BRD1 (IntAct/BioGRID) [PMID 26496610]; BRD4 (BioGRID) [PMID 32416067]; BTC (IntAct) [PMID 19740107]; BTF3 (BioGRID) [PMID 33644029]; CACYBP (IntAct) [PMID 31837246]; CAT (BioGRID) [PMID 35831314]; CCDC14 (BioGRID) [PMID 33961781]; CCDC28A (BioGRID) [PMID 33961781]; CCDC28B (BioGRID) [PMID 33961781]; CCN3 (BioGRID/HPRD) [PMID 12147716]; CDK2 (IntAct/BioGRID) [PMID 26496610]; CEP128 (BioGRID) [PMID 33961781].
S100A4 interacts with CEP170 (BioGRID) [PMID 33961781]; CEP20 (IntAct/BioGRID) [PMID 28765046, 31837246]; CEP43 (IntAct) [PMID 31837246]; CEP44 (BioGRID) [PMID 33961781]; CEP76 (BioGRID) [PMID 23443559]; CHMP4C (BioGRID) [PMID 31586073]; CNTRL (IntAct/BioGRID) [PMID 26496610]; CORO7 (IntAct/BioGRID) [PMID 26496610]; CRBN (BioGRID) [PMID 33961781]; DIAPH3 (BioGRID) [PMID 33961781]; DNAJA3 (IntAct/BioGRID) [PMID 26496610]; DNAJB6 (IntAct/BioGRID) [PMID 26496610]; DPYSL4 (BioGRID) [PMID 33961781]; DYNLL1 (IntAct/BioGRID) [PMID 26496610]; E2F1 (BIND) [PMID 11799066, 11799067, 15706352, 15731768]; E2F2 (BIND) [PMID 15706352]; E2F3 (BIND) [PMID 15706352]; E2F4 (BIND) [PMID 11799066, 11799067, 15525513, 15706352, 15782160, 15861133]; EBF2 (BioGRID) [PMID 33961781]; EGF (IntAct) [PMID 19740107]; EGFR (IntAct/BioGRID) [PMID 24658140, 25402006, 30083275, 31980649]; EGR2 (BIND) [PMID 11909874]; EGR3 (BIND) [PMID 11909874]; ERBB3 (IntAct) [PMID 30083275]; ERBB4 (IntAct) [PMID 30083275].
S100A4 interacts with ESCO2 (IntAct/BioGRID) [PMID 26496610]; ESS2 (BioGRID) [PMID 33961781]; EZR (IntAct) [PMID 31837246]; FAM24B (BioGRID) [PMID 33961781]; FCGR3A (BioGRID) [PMID 23024279]; FOXM1 (BIND) [PMID 15654331]; GAK (BioGRID) [PMID 33961781]; GAN (BioGRID) [PMID 33961781]; GFER (BioGRID) [PMID 33961781]; GOLGA2 (BioGRID) [PMID 33961781]; GPD1L (BioGRID) [PMID 35831314]; H2AX (IntAct/BioGRID) [PMID 20000738]; HAUS1 (BioGRID) [PMID 33961781]; HAUS4 (BioGRID) [PMID 33961781]; HBEGF (IntAct) [PMID 19740107]; HDAC6 (BioGRID) [PMID 35676659]; HSBP1 (BioGRID) [PMID 33961781]; HSPB1 (IntAct/BioGRID) [PMID 25277244]; HTRA4 (IntAct/BioGRID) [PMID 31470122]; IFNB1 (BioGRID) [PMID 33322098]; IGBP1 (BioGRID) [PMID 22939629]; IGHG3 (IntAct) [PMID 26496610]; JARID2 (BIND) [PMID 15542826]; JUN (BIND) [PMID 15546613]; KAT7 (IntAct/BioGRID) [PMID 26496610].
S100A4 interacts with KDM5A (BIND) [PMID 15949438]; KIF18B (BioGRID) [PMID 33961781]; MATR3 (IntAct/BioGRID) [PMID 30021884]; MBD1 (BIND) [PMID 14633992]; MDM2 (IntAct/BioGRID) [PMID 20591429]; MECP2 (BIND) [PMID 14633992]; MED6 (BIND) [PMID 15808511]; METAP2 (HPRD) [PMID 11994292]; MKNK1 (IntAct) [PMID 31837246]; MOV10 (BioGRID) [PMID 22658674]; MYH10 (HPRD) [PMID 9405067]; MYH14 (BioGRID) [PMID 33961781]; MYH2 (HPRD) [PMID 12756252]; MYH4 (HPRD) [PMID 14640694]; MYH9 (IntAct/DIP/BioGRID/HPRD) [PMID 15289939, 20421509, 22460785, 22483112, 31837246, 33961781]; MYL12A (BioGRID) [PMID 33961781]; NME7 (BioGRID) [PMID 33961781]; NPAT (IntAct/BioGRID) [PMID 26496610]; NR2C2 (IntAct/BioGRID) [PMID 26496610, 30463901]; NRG1 (IntAct) [PMID 30083275]; NXF1 (BioGRID) [PMID 22658674]; OIP5 (BioGRID) [PMID 33961781]; PARP1 (BIND/BioGRID) [PMID 15808511, 35013556]; PATE2 (BioGRID) [PMID 33961781]; PEBP1 (IntAct/BioGRID) [PMID 31980649].
S100A4 interacts with PHF12 (IntAct/BioGRID) [PMID 26496610]; PKN3 (BioGRID) [PMID 33961781]; POLR2A (BIND) [PMID 15899964]; POP4 (IntAct/BioGRID) [PMID 26496610]; POTEI (BioGRID) [PMID 33961781]; POU4F3 (BioGRID) [PMID 33961781]; PPFIBP1 (BioGRID/HPRD) [PMID 11836260, 33961781]; PPP2R5C (BioGRID) [PMID 26496610]; PSMA1 (BioGRID) [PMID 22939629]; PTGR2 (BioGRID) [PMID 26496610]; PXDN (BioGRID) [PMID 33961781]; RAB5A (IntAct/BioGRID) [PMID 31980649]; RASA1 (IntAct/BioGRID) [PMID 31980649]; RB1 (BIND) [PMID 15949438]; RBL2 (BIND) [PMID 15525513, 15861133]; RCBTB1 (BioGRID) [PMID 33961781]; RCBTB2 (BioGRID) [PMID 33961781]; RHOA (BioGRID) [PMID 26825171]; RHOBTB1 (BIND) [PMID 15949438]; RHOU (BioGRID) [PMID 26598620]; RIPK1 (IntAct/BioGRID) [PMID 31980649]; RIPPLY3 (BioGRID) [PMID 33961781]; RPRD2 (BioGRID) [PMID 33961781]; RPS6KA1 (IntAct) [PMID 31837246]; S100A1 (BIND/IntAct/BioGRID/HPRD) [PMID 10753920, 15608682, 16189514, 32296183].
S100A4 interacts with S100A2 (BioGRID) [PMID 33961781]; S100A6 (IntAct/BioGRID) [PMID 26496610]; S100B (IntAct/BioGRID) [PMID 21516116, 25416956, 26496610, 32296183]; S100P (HPRD) [PMID 15171681]; SATB1 (BioGRID) [PMID 33961781]; SATB2 (BioGRID) [PMID 33961781]; SELENBP1 (BioGRID) [PMID 22939629]; SEPTIN2 (HPRD) [PMID 14531065]; SEPTIN6 (HPRD) [PMID 14531065]; SEPTIN7 (HPRD) [PMID 14531065]; SLC8A1 (IntAct) [PMID 31837246]; SMAD2 (BioGRID) [PMID 20070253]; SMAD3 (BioGRID) [PMID 20070253]; SMARCA4 (BIND) [PMID 15780937]; SNRPF (BioGRID) [PMID 22939629]; SPC24 (BioGRID) [PMID 33961781]; SPC25 (BioGRID) [PMID 33961781]; SRPK2 (BioGRID) [PMID 26167880]; SSNA1 (BioGRID) [PMID 33961781]; ST6GALNAC6 (BioGRID) [PMID 33961781]; STXBP2 (BioGRID) [PMID 33961781]; SUGT1 (BioGRID) [PMID 22939629]; SUV39H1 (IntAct/BioGRID) [PMID 26496610]; SYNE1 (BioGRID) [PMID 26496610]; SYNE2 (IntAct/BioGRID) [PMID 26496610].
S100A4 interacts with TAF1 (BIND) [PMID 15899964, 15988478]; TGOLN2 (BioGRID) [PMID 35696571]; THRA (BIND) [PMID 15808511]; TNF (BioGRID) [PMID 27545878]; TOM1L2 (BioGRID) [PMID 22939629]; TP53 (IntAct/BioGRID/HPRD) [PMID 11278647, 11527429, 19740107, 20070253, 20591429, 23752197 and 1 more]; TPM2 (HPRD) [PMID 8120097]; TPM3 (HPRD) [PMID 8120097]; TRIP13 (BioGRID) [PMID 22863883]; TRPM4 (IntAct) [PMID 31837246]; TTC21B (BioGRID) [PMID 33961781]; TXNIP (BioGRID) [PMID 33961781]; UBE3A (BioGRID) [PMID 33961781]; UMPS (BioGRID) [PMID 33961781]; UNC119 (IntAct/BioGRID/HPRD) [PMID 16169070]; UNK (BioGRID) [PMID 22939629]; UQCR10 (IntAct/BioGRID) [PMID 26496610]; VCPIP1 (BioGRID) [PMID 33961781]; VPS11 (BioGRID) [PMID 33961781]; VPS39 (BioGRID) [PMID 33961781]; VWA8 (BioGRID) [PMID 33961781]; WDFY3 (IntAct/BioGRID) [PMID 26496610]; XIAP (IntAct/BioGRID) [PMID 26496610]; XRCC4 (BioGRID) [PMID 33961781]; ZBED1 (BioGRID) [PMID 33961781].
S100A4 interacts with ZBTB33 (BIND) [PMID 15543138]; ZFHX4 (BioGRID) [PMID 33961781]; ZZEF1 (BioGRID) [PMID 22863883].